anterior cell cortex
Caenorhabditis elegans, Gene Ontology annotations

The region that lies just beneath the plasma membrane in the part of a cell that is closest to the anterior as defined by the developing, or existing, anterior/posterior axis.

Identifier: GO:0061802
Parent terms: is a cell cortex region
Aspect: cellular component
Evidence codes: IDA direct assay

Genes annotated directly (1):
- par-3 (PDZ domain-containing protein;Partitioning defective protein 3): located in, IDA PMID:11832245
